Organism: Mus musculus
Source: DoRothEA, low-confidence levels D and E
Confidence scale: A (highest, curated) to E (lowest, predicted from motifs or co-expression)

Confidence E, positive mode of regulation (101):
- Fat2 (FAT atypical cadherin 2)
- Kctd1 (potassium channel tetramerisation domain containing 1)
- Prom2 (prominin 2)
- Usp43 (ubiquitin specific peptidase 43)
- Evpl (envoplakin)
- Mrap2 (melanocortin 2 receptor accessory protein 2)
- Esrp2 (epithelial splicing regulatory protein 2)
- Cxcl17 (C-X-C motif chemokine ligand 17)
- Pkib (protein kinase inhibitor beta, cAMP dependent, testis specific)
- Eps8l1 (EPS8 signaling adaptor L1)
- Tfap2b (transcription factor AP-2 beta)
- Camsap3 (calmodulin regulated spectrin-associated protein family, member 3)
- Nupr2 (nuclear protein transcriptional regulator 2)
- AI661453 (expressed sequence AI661453)
- Kdf1 (keratinocyte differentiation factor 1)
- Mroh2a (maestro heat-like repeat family member 2A)
- Ntf5 (neurotrophin 5)
- Bicdl2 (BICD family like cargo adaptor 2)
- Rnf43 (ring finger protein 43)
- Tfap2c (transcription factor AP-2, gamma)
- Prr15l (proline rich 15-like)
- Ehf (ets homologous factor)
- Irx6 (Iroquois homeobox 6)
- Cdh1 (cadherin 1)
- Elmo3 (engulfment and cell motility 3)
- Aldh3b3 (aldehyde dehydrogenase 3 family, member B3)
- Tpd52 (tumor protein D52)
- Ttc6 (tetratricopeptide repeat domain 6)
- Pcp2 (Purkinje cell protein 2 (L7))
- Gata3 (GATA binding protein 3)
- Pla2g4f (phospholipase A2, group IVF)
- Barx2 (BarH-like homeobox 2)
- Epn3 (epsin 3)
- Krt5 (keratin 5)
- Map7 (microtubule-associated protein 7)
- Irx2 (Iroquois homeobox 2)
- Grhl2 (grainyhead like transcription factor 2)
- Lypd3 (Ly6/Plaur domain containing 3)
- Shroom2 (shroom family member 2)
- S1pr5 (sphingosine-1-phosphate receptor 5)
- Celsr1 (cadherin, EGF LAG seven-pass G-type receptor 1)
- Frk (fyn-related kinase)
- Sytl5 (synaptotagmin-like 5)
- Pof1b (premature ovarian failure 1B)
- Nectin1 (nectin cell adhesion molecule 1)
- Iqank1 (IQ motif and ankyrin repeat containing 1)
- Sim1 (single-minded family bHLH transcription factor 1)
- Rab25 (RAB25, member RAS oncogene family)
- Irf6 (interferon regulatory factor 6)
- Irx3 (Iroquois related homeobox 3)
- Sack1h (scaffolding CK1 anchoring protein H)
- Gsto2 (glutathione S-transferase omega 2)
- Irx4 (Iroquois homeobox 4)
- Gjb5 (gap junction protein, beta 5)
- Padi3 (peptidyl arginine deiminase, type III)
- Krtcap3 (keratinocyte associated protein 3)
- Ildr1 (immunoglobulin-like domain containing receptor 1)
- Bnipl (BCL2/adenovirus E1B 19kD interacting protein like)
- Emx1 (empty spiracles homeobox 1)
- Ptpn3 (protein tyrosine phosphatase, non-receptor type 3)
- Foxa1 (forkhead box A1)
- Trp73 (transformation related protein 73)
- Sytl1 (synaptotagmin-like 1)
- Rassf10 (Ras association (RalGDS/AF-6) domain family (N-terminal) member 10)
- Aldh3b2 (aldehyde dehydrogenase 3 family, member B2)
- Irx1 (Iroquois homeobox 1)
- Sim2 (single-minded family bHLH transcription factor 2)
- Srgap3 (SLIT-ROBO Rho GTPase activating protein 3)
- Pitx1 (paired-like homeodomain transcription factor 1)
- Cdc42bpg (CDC42 binding protein kinase gamma)
- Ap1m2 (adaptor protein complex AP-1, mu 2 subunit)
- Ucn2 (urocortin 2)
- Cxadr (coxsackie virus and adenovirus receptor)
- Prss16 (serine protease 16 (thymus))
- Gjb3 (gap junction protein, beta 3)
- Wnt7b (WNT family member 7B)
- Limk2 (LIM domain kinase 2)
- Krt15 (keratin 15)
- Lsr (lipolysis stimulated lipoprotein receptor)
- Rnf223 (ring finger protein 223)
- Vav3 (vav guanine nucleotide exchange factor 3)
- Tfap2a (transcription factor AP-2, alpha)
- Cblc (Cbl proto-oncogene c)
- Tmem125 (transmembrane protein 125)
- Pls1 (plastin 1 (I-isoform))
- Zfp296 (zinc finger protein 296)
- Prrg2 (proline-rich Gla (G-carboxyglutamic acid) polypeptide 2)
- Foxa2 (forkhead box A2)
- Pik3c2g (phosphatidylinositol-4-phosphate 3-kinase catalytic subunit type 2 gamma)
- Psca (prostate stem cell antigen)
- Krt8 (keratin 8)
- Rcan3 (regulator of calcineurin 3)
- Perp (PERP, TP53 apoptosis effector)
- Marveld3 (MARVEL (membrane-associating) domain containing 3)
- Otx1 (orthodenticle homeobox 1)
- Mycl (Mycl proto-oncogene, bHLH transcription factor)
- Sdr42e1 (short chain dehydrogenase/reductase family 42E, member 1)
- Ggt6 (gamma-glutamyltransferase 6)
- Fhdc1 (FH2 domain containing 1)
- Rbbp8nl (RBBP8 N-terminal like)
- Bcl11a (BCL11 transcription factor A)

Transcription factor: Irx5 (Iroquois homeobox 5)
